Organism: Homo sapiens
Source: Harmonizome dataset DisGeNET Gene-Disease Associations
Set type: disease
Association: gene-disease associations curated from genetic association studies
Measurement: genetic association by data aggregation from genome-wide association and other genetic association studies

Genes (17):
- C7 (complement C7)
- CFH (complement factor H)
- MBL2 (mannose binding lectin 2)
- TLR4 (toll like receptor 4)
- CFP (complement factor properdin)
- ATN1 (atrophin 1)
- CASP1 (caspase 1)
- NOD2 (nucleotide binding oligomerization domain containing 2)
- SLC11A1 (solute carrier family 11 member 1)
- TLR9 (toll like receptor 9)
- C6 (complement C6)
- TLR7 (toll like receptor 7)
- C5 (complement C5)
- MMP13 (matrix metallopeptidase 13)
- TLR2 (toll like receptor 2)
- MMP9 (matrix metallopeptidase 9)
- C9 (complement C9)

Set: Meningococcal Meningitis
Link: https://www.disgenet.org/browser/0/1/0/C0025294
